Organism: Homo sapiens
Source: Enrichr library lncHUB lncRNA Co-Expression
Set type: genes whose expression correlates most with the named gene across public RNA-seq samples
Resource: https://amp.pharm.mssm.edu/lnchub/

Genes (100):
- ADAMTS14 (ADAM metallopeptidase with thrombospondin type 1 motif 14)
- ADGRA2 (adhesion G protein-coupled receptor A2)
- AMBN (ameloblastin)
- ANGPTL2 (angiopoietin like 2)
- ARHGEF25 (Rho guanine nucleotide exchange factor 25)
- B4GALT2 (beta-1,4-galactosyltransferase 2)
- BMP5 (bone morphogenetic protein 5)
- BRF2 (BRF2 general transcription factor IIIB subunit)
- C16orf95 (chromosome 16 open reading frame 95)
- C1QTNF2 (C1q and TNF related 2)
- C1QTNF7 (C1q and TNF related 7)
- CNOT2 (CCR4-NOT transcription complex subunit 2)
- COL13A1 (collagen type XIII alpha 1 chain)
- COL16A1 (collagen type XVI alpha 1 chain)
- COL5A1 (collagen type V alpha 1 chain)
- COLEC12 (collectin subfamily member 12)
- CPED1 (cadherin like and PC-esterase domain containing 1)
- CPZ (carboxypeptidase Z)
- DACT1 (dishevelled binding antagonist of beta catenin 1)
- DAPK3 (death associated protein kinase 3)
- DCHS1 (dachsous cadherin-related 1)
- DCTN2 (dynactin subunit 2)
- DES (desmin)
- DMPK (DM1 protein kinase)
- DRD1 (dopamine receptor D1)
- EBF3 (EBF transcription factor 3)
- EFCC1 (EF-hand and coiled-coil domain containing 1)
- ELN (elastin)
- FBXO31 (F-box protein 31)
- FKBP7 (FKBP prolyl isomerase 7)
- FOXC2 (forkhead box C2)
- FOXD1 (forkhead box D1)
- FOXD2 (forkhead box D2)
- FOXF1 (forkhead box F1)
- FOXF2 (forkhead box F2)
- FOXL1 (forkhead box L1)
- FOXQ1 (forkhead box Q1)
- FOXS1 (forkhead box S1)
- GLI1 (GLI family zinc finger 1)
- GLT8D2 (glycosyltransferase 8 domain containing 2)
- GPBAR1 (G protein-coupled bile acid receptor 1)
- GPR42 (G protein-coupled receptor 42)
- GPR78 (G protein-coupled receptor 78)
- GRK5 (G protein-coupled receptor kinase 5)
- GSC2 (goosecoid homeobox 2)
- HAND1 (heart and neural crest derivatives expressed 1)
- HHIP (hedgehog interacting protein)
- HMX1 (H6 family homeobox 1)
- INPP5A (inositol polyphosphate-5-phosphatase A)
- KANK2 (KN motif and ankyrin repeat domains 2)
- KCNMB1 (potassium calcium-activated channel subfamily M regulatory beta subunit 1)
- KCNMB4 (potassium calcium-activated channel subfamily M regulatory beta subunit 4)
- KLHL29 (kelch like family member 29)
- LTBP4 (latent transforming growth factor beta binding protein 4)
- MARVELD1 (MARVEL domain containing 1)
- MBD6 (methyl-CpG binding domain protein 6)
- MEOX2 (mesenchyme homeobox 2)
- MFAP4 (microfibril associated protein 4)
- MRGPRF (MAS related GPR family member F)
- MSRB3 (methionine sulfoxide reductase B3)
- MYL7 (myosin light chain 7)
- NDE1 (nudE neurodevelopment protein 1)
- NEXN (nexilin F-actin binding protein)
- NKX3-2 (NK3 homeobox 2)
- NPPB (natriuretic peptide B)
- NTN1 (netrin 1)
- OLFML2B (olfactomedin like 2B)
- OS9 (OS9 endoplasmic reticulum lectin)
- P2RX2 (purinergic receptor P2X 2)
- PCNT (pericentrin)
- PDLIM7 (PDZ and LIM domain 7)
- PHETA2 (PH domain containing endocytic trafficking adaptor 2)
- PIP5K1C (phosphatidylinositol-4-phosphate 5-kinase type 1 gamma)
- POPDC2 (popeye domain cAMP effector 2)
- PRLH (prolactin releasing hormone)
- PTCH1 (patched 1)
- PYGM (glycogen phosphorylase, muscle associated)
- RASD2 (RASD family member 2)
- RBFOX2 (RNA binding fox-1 homolog 2)
- RHOJ (ras homolog family member J)
- RSPO2 (R-spondin 2)
- SCNN1D (sodium channel epithelial 1 subunit delta)
- SGCA (sarcoglycan alpha)
- SH3GL1 (SH3 domain containing GRB2 like 1, endophilin A2)
- SH3RF3 (SH3 domain containing ring finger 3)
- SMTN (smoothelin)
- SNAI2 (snail family transcriptional repressor 2)
- SNTG2 (syntrophin gamma 2)
- SSTR4 (somatostatin receptor 4)
- SYDE1 (synapse defective Rho GTPase activating protein 1)
- TAC3 (tachykinin precursor 3)
- TACR2 (tachykinin receptor 2)
- TBX5 (T-box transcription factor 5)
- TEAD3 (TEA domain transcription factor 3)
- TGFB1I1 (transforming growth factor beta 1 induced transcript 1)
- TNNT2 (troponin T2, cardiac type)
- TPM2 (tropomyosin 2)
- TWIST1 (twist family bHLH transcription factor 1)
- TWIST2 (twist family bHLH transcription factor 2)
- WFDC1 (WAP four-disulfide core domain 1)

Set: LINC01394
